Organism: Homo sapiens
Source: miEAA, miRTarBase mature

microRNAs (42):
hsa-miR-504-3p, hsa-miR-4789-3p, hsa-miR-4493, hsa-miR-122-5p, hsa-miR-511-3p, hsa-miR-1277-5p, hsa-miR-4309, hsa-miR-4524b-3p, hsa-miR-6867-5p, hsa-miR-4435, hsa-miR-574-5p, hsa-miR-3689d, hsa-miR-411-5p, hsa-miR-4264, hsa-miR-6832-5p, hsa-miR-597-5p, hsa-miR-7977, hsa-miR-197-3p, hsa-miR-548s, hsa-miR-383-3p, hsa-miR-4726-3p, hsa-miR-4643, hsa-miR-4695-3p, hsa-miR-605-3p, hsa-miR-3198,
hsa-miR-143-5p, hsa-miR-4701-5p, hsa-miR-6864-5p, hsa-miR-6823-5p, hsa-miR-4524a-3p, hsa-miR-466, hsa-miR-190a-3p, hsa-miR-6499-3p, hsa-miR-592, hsa-miR-5011-5p, hsa-miR-4753-5p, hsa-miR-6126, hsa-miR-3187-3p, hsa-miR-5698, hsa-miR-3650, hsa-miR-588, hsa-miR-4797-3p

microRNA set: CDKL1
